Gene list: hsa-miR-767-5p
Species: Homo sapiens
Database: Harmonizome dataset TargetScan Predicted Nonconserved microRNA Targets
Link: http://www.targetscan.org/cgi-bin/targetscan/vert_70/targetscan.cgi?mirg=hsa-miR-767-5p
Set type: microRNA
Association: target gene-microRNA associations predicted using nonconserved miRNA seed sequences
Measurement: association by computational motif search

Genes (267):
CRISP2, MTMR7, CYP39A1, KRT79, SEC31B, ACTR2, SUMO1, PROM2, BABAM2, FLYWCH1, FOXE1, PLAC8, ARHGEF5, MTRFR, PLG, MRPL35, TMEM169, ANP32E, CCDC186, CCDC43, AP1S2, ZBED8, TMEM135, HMGCL, BTLA,
TIMELESS, UBE4A, TSPAN32, RPP25, CFAP263, ZFP42, P2RY2, CAMSAP2, DDHD2, SLC30A8, PLGLB1, PLGLB2, GINS2, DISC1, HLA-C, OIT3, MYH14, ITPRIPL2, PGM1, PANK1, IRAK1, POLR1D, HLA-A, IRF1, RNF207,
TP53RK, SLC7A11, FUCA2, LTB4R, TMEM71, TMEM88, ABAT, TLR4, LIN52, SH3TC2, UTP23, HDAC9, EIF4E2, CAMKK2, LRRC75A, TBC1D26, RNF217, CDC6, OGT, ANO2, TANGO6, XG, HTR1F, SKIC3, RIMS1,
WIF1, TUBB6, SIM1, NOL10, LPO, TUBD1, ZNF577, KRTAP12-2, KRTAP12-1, CYP2B6, ZFP90, ASPH, ZNF148, ZPBP2, AZIN1, METTL2B, TTLL6, POGLUT2, OXTR, TMEM53, STRIP2, FBXL19, KCNT1, ARID1B, SPDL1,
CHST13, CHST6, CFAP418, PGM5, PARVB, TKTL2, SYNJ2, ACTR1A, ZMYND11, MED24, CLEC7A, ZNF135, EXOSC6, SCML2, ITSN1, AIMP2, TPMT, NBR1, TNFRSF10B, EXOC5, SLC25A48, RAB11A, TPM3, LDAF1, SMYD1,
JHY, TAF5, CCNJ, RABGAP1, MORF4L1, BMPER, WDCP, PLCL1, CD93, ORC6, MOB2, HERC4, B3GALT1, NIPSNAP3B, MMAA, LPL, C21orf91, NMI, BKGD, SERPINB9, MID1, NCKAP5, RETREG2, ZNF471, RAD1,
AUNIP, OPN1MW, SVOP, ING3, GPR37, GM2A, COX7A2L, SPDEF, STK16, ZNF382, IL11, PTPRK, TM7SF3, BIRC2, NIPSNAP3A, SETX, RGPD2, RGPD1, MPV17, SPTAN1, TPM1, OSTC, NAT1, FMO1, S1PR4,
PMP22, SLC9A2, SOCS5, SLC39A8, PRMT2, MSTN, SCTR, PAX9, MMP8, SHOX, ENPP2, IFNB1, RIT1, COMMD7, AQP2, HFE, ZBTB8B, SFT2D3, AICDA, C10orf67, KCNC1, USP29, TM4SF18, C9, GABRP,
ELP4, PEG10, TLX2, WHR1, PDSS2, PI15, TUBB2A, FAM86B1, DIDO1, ZNF134, FUT5, ZNF816-ZNF321P, STK11, MPDZ, GREB1, CDCP2, LAMA2, KRTAP1-3, PTCH2, SLC2A12, IDH2, IHO1, HNMT, VGLL1, SERTAD4,
FRAS1, MAPK9, CLEC2D, NHLH2, OSBPL11, SGCB, ASB8, SLC48A1, TSPAN5, CNBP, MUC7, LTN1, ITGA3, ARHGEF15, COL10A1, IL12RB1, SMCO1, XPO4, RAPH1, FTO, PALS1, EXOSC2, WDFY1, LENG9, RND3,
RNF139, MUC22, NQO2, TPBG, CORT, TRIM16, ZNF791, SLC35A4, ZXDC, VPS37C, PIK3CD, HMGA2, TRIM16L, PMPCB, CENPS-CORT, PODNL1, ZNF420
